Organism: Rattus norvegicus
Source: Gene Ontology annotations
Aspect: molecular function
Evidence codes: IEA electronic annotation; ISO sequence orthology

Genes annotated directly (2):
- Dhdh (dihydrodiol dehydrogenase): enables, IEA
- H6pd: enables, ISO

GO term: glucose 1-dehydrogenase (NADP+) activity
Catalysis of the reaction: D-glucose + NADP+ = D-glucono-1,5-lactone + NADPH.
Identifier: GO:0047935
Parent terms: is a glucose 1-dehydrogenase [NAD(P)+] activity
